Atrial fibrillation familial
Homo sapiens, Enrichr library Rare Diseases AutoRIF ARCHS4 Predictions

Set type: genes associated with a disease
Resource: https://amp.pharm.mssm.edu/geneshot/

Genes (200):
ABLIM1, AC013461.1, ACADVL, ACO2, ACOX2, ACSM5, ACTN2, ADCY5, ADH1A, ADPRHL1, AFM, AGXT, AKR1C4, ALDH4A1, ALPK2, ALPK3, ANG, ANGPTL3, ANKRD1, AOX1, APOA5, APOC3, ARG1, ARHGEF10L, ATP2A2,
C4BPA, C6, C8A, C8B, C9, CACNA1C, CASQ2, CFHR2, CFHR5, CKMT2, CLIC5, CMYA5, CORO6, CPB2, CRAT, CSDC2, CSRP3, CTNNA3, CYP2C8, CYP2C9, CYP2E1, CYP2J2, CYP4A11, CYP8B1, DCAF6,
DES, DPYS, DUSP3, ESRRA, F9, FABP3, FBXO40, FGB, FHL2, FHOD3, FITM1, FXYD1, FYCO1, GOT1, GPD1L, GPT, GYS2, H6PD, HAO1, HHATL, HPR, HPX, HRC, HSD17B6, HSPB3,
HSPB7, HSPB8, ITGA7, ITIH1, ITIH4, JPH2, KIF1C, KLHL31, KNG1, LAMA2, LDB3, LDHD, LIMS2, LMOD2, LRRC10, MAOB, MAPKAPK2, MAT1A, MB, MBL2, MFN2, MLIP, MMP15, MTND4P20, MYBPC3,
MYH6, MYH7, MYL2, MYL3, MYL4, MYL7, MYLK3, MYO18A, MYO18B, MYOCD, MYOM1, MYOM2, MYOM3, MYOZ2, MYZAP, NEBL, NFE2L1, NKX2-5, NMRK2, NPY6RP, NRAP, NUCB1, OBSCN, OGDH, ORM1,
ORM2, OTC, PALM2AKAP2, PDE4DIP, PDLIM5, PERM1, PGM5, PKP2, PLEKHM2, PLG, PLGLB2, PLN, PON1, POPDC1, POPDC2, PPP1R12B, PPP1R12C, PRKACA, PRSS42P, PRSS44P, PTP4A3, RBM24, RHOQ, RP11-415I12.2, RP5-966M1.6,
RYR2, S100A1, SAMD4A, SCN5A, SEC16B, SERPINA4, SERPINC1, SGCG, SH3RF2, SLC22A1, SLC22A7, SLC25A4, SLC2A2, SLC41A1, SLC4A3, SLCO1B1, SMPX, SMYD1, SNTA1, SORBS1, SORBS2, SPEG, SPHKAP, SRL, STYXL2,
SVIL, SYNPO, SYNPO2L, TCAP, TDO2, TECRL, TNNC1, TNNI3, TNNI3K, TNNT2, TNS1, TOM1L2, TPCN1, TRIM54, TRIM63, TSPAN9, TTN, UGT1A4, UGT2B4, UGT2B7, UNC45B, VTN, WI2-1896O14.1, XIRP1, ZBTB47
